# neuronopathy, distal hereditary motor, autosomal recessive 4

Organism: Homo sapiens
Source: GenCC gene-disease validity submissions

Genes (1):
- PLEKHG5 (pleckstrin homology and RhoGEF domain containing G5): limited (autosomal recessive, Ambry Genetics); strong (autosomal recessive, Labcorp Genetics (formerly Invitae)) PMID:17564964; supportive (autosomal recessive, Orphanet) PMID:17564964

Identifier: MONDO:0012608
